PD230414
Homo sapiens, Probes & Drugs

Targets (9):
- RORC (RAR related orphan receptor C): biochemical pActivity 5.25
- KDM4E (lysine demethylase 4E): biochemical pActivity 4.4
- LEF: biochemical pActivity 5.6
- HSD17B10 (hydroxysteroid 17-beta dehydrogenase 10): biochemical pActivity 4.55
- AMPC: biochemical pActivity 4.05
- LMNA (lamin A/C): biochemical pActivity 4.75
- HPGD (15-hydroxyprostaglandin dehydrogenase): biochemical pActivity 4.6
- MAPT (microtubule associated protein tau): biochemical pActivity 4.5
- ALDH1A1 (aldehyde dehydrogenase 1 family member A1): biochemical pActivity 4.4
